Gene set: MIDGESTATIONAL CIRCULATING LEVELS OF PBDES (FETAL GENETIC EFFECT)
Species: Homo sapiens
Database: Enrichr library GWAS Catalog 2025
Set type: genes mapped to variants associated with a trait
Resource: https://www.ebi.ac.uk/gwas

Genes (9):
- CREBL2 (cAMP responsive element binding protein like 2)
- FOXP2 (forkhead box P2)
- LCLAT1 (lysocardiolipin acyltransferase 1)
- LOXHD1 (lipoxygenase homology PLAT domains 1)
- MDFIC (MyoD family inhibitor domain containing)
- PEX5L (peroxisomal biogenesis factor 5 like)
- PTPRM (protein tyrosine phosphatase receptor type M)
- TBC1D5 (TBC1 domain family member 5)
- TRIM5 (tripartite motif containing 5)
